# positive regulation of protein localization to nucleolus

Organism: Saccharomyces cerevisiae S288C
Source: Gene Ontology annotations
Aspect: biological process
Evidence codes: IMP mutant phenotype

Any process that activates or increases the frequency, rate or extent of protein localization to nucleolus.

Genes annotated directly (1):
- NET1 (Net1p): involved in, IMP (has input CDC14) PMID:10219244

Identifier: GO:1904751
Synonyms: positive regulation of protein localisation in nucleolus; positive regulation of protein localisation to nucleolus; positive regulation of protein localization in nucleolus; up regulation of protein localisation in nucleolus; up regulation of protein localisation to nucleolus; up regulation of protein localization in nucleolus
Parent terms: is a positive regulation of protein localization to nucleus; is a regulation of protein localization to nucleolus
Regulates: positively regulates protein localization to nucleolus
